Organism: Homo sapiens
Source: DGIdb

Targets (17):
- GNB3 (G protein subunit beta 3): PharmGKB
- SLC12A3 (solute carrier family 12 member 3): PharmGKB
- GPR35 (G protein-coupled receptor 35): agonist; GuideToPharmacology
- GRP (gastrin releasing peptide): NCI
- SLC12A1 (solute carrier family 12 member 1): inhibitor; ChEMBL, GuideToPharmacology, TEND, TTD, TdgClinicalTrial
- ADD1 (adducin 1): PharmGKB
- NPPA-AS1 (NPPA antisense RNA 1): PharmGKB
- ABCC4 (ATP binding cassette subfamily C member 4 (PEL blood group)): PharmGKB
- ACE (angiotensin I converting enzyme): PharmGKB
- SLCO1B1 (solute carrier organic anion transporter family member 1B1): PharmGKB
- TAC1 (tachykinin precursor 1): NCI
- TBXA2R (thromboxane A2 receptor): NCI
- GABRA6 (gamma-aminobutyric acid type A receptor subunit alpha6): modulator; GuideToPharmacology
- APOA1 (apolipoprotein A1): NCI
- SLC12A2 (solute carrier family 12 member 2): inhibitor; GuideToPharmacology
- SCNN1G (sodium channel epithelial 1 subunit gamma): PharmGKB
- CYP11B2 (cytochrome P450 family 11 subfamily B member 2): PharmGKB

Compound: FUROSEMIDE
